synapse maturation
Rattus norvegicus, Gene Ontology annotations

The process that organizes a synapse so that it attains its fully functional state. Synaptic maturation plays a critical role in the establishment of effective synaptic connections in early development.

Identifier: GO:0060074
Synonyms: synaptic maturation
Parent terms: is a developmental maturation; is a synapse organization; part of nervous system development
Child terms with annotated genes: cell-cell adhesion involved in synapse maturation (1); protein-containing complex assembly involved in synapse maturation (1)
Aspect: biological process
Evidence codes: IBA biological aspect of ancestor; IDA direct assay; IEA electronic annotation; IMP mutant phenotype; ISO sequence orthology; ISS sequence or structural similarity; NAS non-traceable author statement

Genes annotated directly (13):
- Erbb4 (erb-b2 receptor tyrosine kinase 4): involved in, IMP PMID:17521571; IMP PMID:30206770
- Sez6l2 (seizure related 6 homolog like 2): acts upstream of or within, ISO | involved in, IEA
- Nlgn1 (neuroligin 1): involved in, NAS PMID:16242404
- Palm (paralemmin): involved in, IBA; ISO
- Ccdc39 (coiled-coil domain 39 molecular ruler complex subunit): acts upstream of or within, ISO
- Igsf21 (immunoglobin superfamily, member 21): involved in, ISS; IEA; ISO
- Sez6l (seizure related 6 homolog like): acts upstream of or within, ISO | involved in, IBA; IEA
- Sez6 (seizure related 6 homolog): acts upstream of or within, ISO | involved in, IBA; IEA
- Sybu (syntabulin): involved in, IMP PMID:19828815; IBA
- Lnx1 (ligand of numb-protein X 1): involved in, IEA; ISO
- Slit2 (slit guidance ligand 2): involved in, IDA PMID:34686348; IMP PMID:34686348; NAS PMID:34686348
- Nfia (nuclear factor I/A): acts upstream of or within, ISO
- Shank1 (SH3 and multiple ankyrin repeat domains 1): involved in, IDA PMID:18287537

Genes annotated directly: involved in, ISO (8):
Abl2 Bcan Chrdl1 Cx3cr1 Pfn1 Pten Robo2 Vezt

Complexes and other annotated entities (2):
- NLGN1(+SSA+SSB) - NRXN1-beta(-SS4) complex: involved in, NAS PMID:16242404
- NLGN1(-SSA-SSB) - NRXN1-beta(-SS4) complex: involved in, NAS PMID:16242404

Further genes annotated to more specific terms (1):
Nrxn1
